# Macacine alphaherpesvirus 1 envelope glycoprotein D (gene: US6)

Organism: Homo sapiens
Source: Enrichr library Virus-Host PPI P-HIPSTer 2020
Set type: human proteins that interact, or are predicted to interact, with a virus or viral protein
Resource: http://phipster.org/

Genes (87):
- VCAM1 (vascular cell adhesion molecule 1)
- ESR1 (estrogen receptor 1)
- YWHAB (tyrosine 3-monooxygenase/tryptophan 5-monooxygenase activation protein beta)
- BTNL10P (butyrophilin like 10, pseudogene)
- YWHAH (tyrosine 3-monooxygenase/tryptophan 5-monooxygenase activation protein eta)
- TRB (T cell receptor beta locus)
- VPREB3 (V-set pre-B cell surrogate light chain 3)
- TNFRSF1A (TNF receptor superfamily member 1A)
- HLA-DMA (major histocompatibility complex, class II, DM alpha)
- NECTIN4 (nectin cell adhesion molecule 4)
- HHLA2 (HHLA2 member of B7 family)
- CD8A (CD8 subunit alpha)
- TNFRSF10D (TNF receptor superfamily member 10d)
- VSTM2B (V-set and transmembrane domain containing 2B)
- LILRB1 (leukocyte immunoglobulin like receptor B1)
- CD48 (CD48 molecule)
- EPHA7 (EPH receptor A7)
- PSMD4 (proteasome 26S subunit ubiquitin receptor, non-ATPase 4)
- ERMAP (erythroblast membrane associated protein (Scianna blood group))
- SIRPB1 (signal regulatory protein beta 1)
- CEACAM16 (CEA cell adhesion molecule 16, tectorial membrane component)
- EGFR (epidermal growth factor receptor)
- YWHAG (tyrosine 3-monooxygenase/tryptophan 5-monooxygenase activation protein gamma)
- JAM2 (junctional adhesion molecule 2)
- SFN (stratifin)
- VSTM5 (V-set and transmembrane domain containing 5)
- YWHAZ (tyrosine 3-monooxygenase/tryptophan 5-monooxygenase activation protein zeta)
- UBC (ubiquitin C)
- CD79B (CD79b molecule)
- UBD (ubiquitin like modifier D)
- TRGV3 (T cell receptor gamma variable 3)
- FN1 (fibronectin 1)
- CD274 (CD274 molecule)
- LILRB2 (leukocyte immunoglobulin like receptor B2)
- YWHAE (tyrosine 3-monooxygenase/tryptophan 5-monooxygenase activation protein epsilon)
- BTNL8 (butyrophilin like 8)
- RAD23B (RAD23 nucleotide excision repair protein B)
- VSIG4 (V-set and immunoglobulin domain containing 4)
- SCN4B (sodium voltage-gated channel beta subunit 4)
- PDCD1 (programmed cell death 1)
- ITGA4 (integrin subunit alpha 4)
- BTN3A2 (butyrophilin subfamily 3 member A2)
- NPM1 (nucleophosmin 1)
- SIRPA (signal regulatory protein alpha)
- HAPLN4 (hyaluronan and proteoglycan link protein 4)
- NECTIN3 (nectin cell adhesion molecule 3)
- CADM3 (cell adhesion molecule 3)
- CD101 (CD101 molecule)
- VTCN1 (V-set domain containing T cell activation inhibitor 1)
- PALLD (palladin, cytoskeletal associated protein)
- STAT1 (signal transducer and activator of transcription 1)
- HEPACAM (hepatic and glial cell adhesion molecule)
- CXADR (CXADR cell adhesion molecule)
- SCN2B (sodium voltage-gated channel beta subunit 2)
- EZR (ezrin)
- PILRB (paired immunoglobin like type 2 receptor beta)
- MXRA8 (matrix remodeling associated 8)
- MAG (myelin associated glycoprotein)
- NGFR (nerve growth factor receptor)
- MPZL2 (myelin protein zero like 2)
- IGSF8 (immunoglobulin superfamily member 8)
- CD226 (CD226 molecule)
- NECTIN1 (nectin cell adhesion molecule 1)
- ADRB2 (adrenoceptor beta 2)
- BTNL9 (butyrophilin like 9)
- JAM3 (junctional adhesion molecule 3)
- TTN (titin)
- YWHAQ (tyrosine 3-monooxygenase/tryptophan 5-monooxygenase activation protein theta)
- GRB2 (growth factor receptor bound protein 2)
- STAT3 (signal transducer and activator of transcription 3)
- ARHGEF4 (Rho guanine nucleotide exchange factor 4)
- MSN (moesin)
- EDAR (ectodysplasin A receptor)
- SLAMF6 (SLAM family member 6)
- TIGIT (T cell immunoreceptor with Ig and ITIM domains)
- NPTN (neuroplastin)
- CTLA4 (cytotoxic T-lymphocyte associated protein 4)
- TP53 (tumor protein p53)
- TNFRSF14 (TNF receptor superfamily member 14)
- BCAN (brevican)
- CD4 (CD4 molecule)
- SIRPB2 (signal regulatory protein beta 2)
- SRC (SRC proto-oncogene, non-receptor tyrosine kinase)
- ATM (ATM serine/threonine kinase)
- ARRB2 (arrestin beta 2)
- VSTM4 (V-set and transmembrane domain containing 4)
- KIR3DS1 (killer cell immunoglobulin like receptor, three Ig domains and short cytoplasmic tail 1)
